Organism: Gallus gallus
Source: miRDB v6.0
Method: targets predicted by MirTarget, scored from 50 to 100; a score above 80 is most likely real

Predicted targets, score 80 to 90 (41):
- ADCK1 (aarF domain containing kinase 1)
- ADD3 (adducin 3 (gamma))
- CACNB4 (calcium voltage-gated channel auxiliary subunit beta 4)
- CARF (calcium responsive transcription factor)
- CCNL1 (cyclin L1)
- CDH18 (cadherin 18)
- CDKN1B (cyclin dependent kinase inhibitor 1B)
- CEP126 (centrosomal protein 126)
- CHMP7 (charged multivesicular body protein 7)
- CLDN8 (claudin 8)
- CPEB3 (cytoplasmic polyadenylation element binding protein 3)
- DCAF5 (DDB1 and CUL4 associated factor 5)
- DOCK9 (dedicator of cytokinesis 9)
- ECM2 (extracellular matrix protein 2)
- EPHX3 (epoxide hydrolase 3)
- G3BP2 (G3BP stress granule assembly factor 2)
- GFRAL (GDNF family receptor alpha like)
- GNAQ (G protein subunit alpha q)
- GUCD1 (guanylyl cyclase domain containing 1)
- IBTK (inhibitor of Bruton tyrosine kinase)
- KIF20A (kinesin family member 20A)
- LOC769510 (uncharacterized LOC769510)
- LRP2 (LDL receptor related protein 2)
- NMT2 (N-myristoyltransferase 2)
- NPAS3 (neuronal PAS domain protein 3)
- NTRK2 (neurotrophic receptor tyrosine kinase 2)
- NXPH1 (neurexophilin 1)
- PCDH10 (protocadherin 10)
- PEAK1 (pseudopodium enriched atypical kinase 1)
- PKNOX2 (PBX/knotted 1 homeobox 2)
- PPP1R12A (protein phosphatase 1 regulatory subunit 12A)
- RNF111 (ring finger protein 111)
- RRP7A (ribosomal RNA processing 7 homolog A)
- SRSF7 (serine and arginine rich splicing factor 7)
- STK24 (serine/threonine kinase 24)
- SYNJ1 (synaptojanin 1)
- TMED2 (transmembrane p24 trafficking protein 2)
- TRMT9B (tRNA methyltransferase 9B (putative))
- TSHZ3 (teashirt zinc finger homeobox 3)
- VEGFRKDRL (vascular endothelial growth factor receptor kdr-like)
- VNN2 (vanin 2)

Predicted targets, score 90 to 100 (10):
- CPEB1 (cytoplasmic polyadenylation element binding protein 1)
- TAPT1 (transmembrane anterior posterior transformation 1)
- ZNF385D (zinc finger protein 385D)
- ARRDC3 (arrestin domain containing 3)
- TAF4 (TATA-box binding protein associated factor 4)
- RPS6KA3 (ribosomal protein S6 kinase A3)
- PXDN (peroxidasin)
- KCNJ2 (Potassium inwardly rectifying channel subfamily J member 2)
- VAT1L (vesicle amine transport 1 like)
- IRF2 (interferon regulatory factor 2)

Transcript models since retired from RefSeq, score 80 or more (27):
XM_004937731 XM_015278742 XM_015278735 XM_015278740 XM_015288794 XM_004943633 XM_421946 XM_015288813 XM_015276157 XM_015278739 XM_015278738 XM_015297934 XM_015288799 XM_004937723 XM_015281142 XM_004937725 XM_004934926 XM_004942764 XM_015297936 XM_015297933 XM_004937722 XM_015281140 XM_015288805 XM_004942633 XM_015286180
XM_015276158 XM_015278736

microRNA: gga-miR-455-5p
